Organism: Drosophila melanogaster
Source: FlyBase phenotype annotations (phenotypic class, or the anatomical structure affected)

Genes whose perturbation gives this phenotype (272):
- 19w: 19w<1>
- 22w: 22w<1>
- A44: A44<A44> (somatic clone, third instar larval stage) PMID:16749923
- AdamTS-A: AdamTS-A<rnwy1> (third instar larval stage) PMID:28760813
- ais (aramis): ais<141> (second instar larval stage) PMID:35628496; ais<167> (third instar larval stage) PMID:35628496
- Akt: Akt<1> (third instar larval stage) PMID:29432529
- Alk (Anaplastic lymphoma kinase): Alk<Y1355S> (larval stage) PMID:35972154; Alk<ΔRA> (larval stage) PMID:35972154; Alk<F1251L> (larval stage) PMID:35972154
- amanda: amanda<19> PMID:9283598
- ana3: ana3<unspecified> (larval stage) PMID:36970983
- Ankle2 (Ankle2): Ankle2<CRIMIC> (third instar larval stage) PMID:31735666; Ankle2<A> (larval stage, somatic clone) PMID:25259927; Ankle2<A> (third instar larval stage) PMID:31735666; 2 more
- aos: aos<Δ7> (third instar larval stage) PMID:24139822; aos<p2> (embryonic stage) PMID:8608867; aos<257> (embryonic stage) PMID:8608867
- AP-2alpha: AP-2α<SH0460> PMID:22474327; AP-2α<06694> PMID:22474327
- AP-2sigma: AP-2σ<KG02457> (somatic clone) PMID:22474327
- aPKC: aPKC<k06403> PMID:16357871
- Arp1: Arp1<1> PMID:17360970
- Asciz: Asciz<EP3709> (third instar larval stage) PMID:27861562
- asl (asterless): asl<2> PMID:10620808; asl<2> PMID:11352927; asl<unspecified> PMID:11352927
- asp: asp<E3> (third instar larval stage) PMID:24142104; asp<1> PMID:11352927; asp<DD8> PMID:8913753; 8 more
- atl: atl<M383T> (third instar larval stage) PMID:33177972; atl<R192Q> (third instar larval stage) PMID:33177972; atl<R214C> (third instar larval stage) PMID:33177972; 1 more
- ato: ato<1> PMID:10774724
- aurA: aurA<8839> (third instar larval stage) PMID:22215808; aurA<8839> (third instar larval stage) PMID:35377889; aurA<949> (third instar larval stage) PMID:30612150; 5 more
- babo: babo<9> (somatic clone) PMID:18171686; babo<CΔ1> PMID:38913612; babo<AΔ9> PMID:38913612; 3 more
- ball: ball<2> (larval stage) PMID:24876388; ball<2> (larval stage) PMID:25190057; ball<E107> PMID:16301329; 1 more
- BHD: BHD<null> PMID:23799055
- brat: brat<18> (posterior) PMID:8683095; brat<k06028> PMID:10949924; brat<11> (cell autonomous, somatic clone) PMID:16774999; 3 more
- BubR1: BubR1<k03113> (larval stage) PMID:11146659; BubR1<AAN> (larval stage) PMID:32579921; BubR1<k06109> (larval stage) PMID:11352929
- C1GalTA: C1GalTA<2.1> PMID:18985719
- cana: cana<k07716> (larval stage) PMID:10893249
- car: car<1> PMID:6781922
- cbc: cbc<e00083> (third instar larval stage) PMID:35132432; cbc<T7-1> (third instar larval stage) PMID:35132432
- Cdc27: Cdc27<E45> (somatic clone, third instar larval stage) PMID:16749923
- Cdk1 (Cyclin-dependent kinase 1): Cdk1<E10> PMID:8405984; Cdk1<B47> PMID:8405984; Cdk1<E1-9> PMID:8405984; 1 more
- CG32069 (uncharacterized protein): Insep<N> PMID:40991444
- chb: chb<v40>
- Cks85A: Cks85A<ex15> (third instar larval stage) PMID:21827746
- cleo: cleo<1> PMID:8913753
- cmet: cmet<1x1> (larval stage) PMID:10893249
- cnn: cnn<HK21> (third instar larval stage) PMID:28351851
- Col4a1: Col4a1<del.hs> PMID:28306099
- corto (corto): corto<420> PMID:9463384
- Cul4: Cul4<JJ11> (larval stage, somatic clone) PMID:31170139; Cul4<G1-3> (larval stage, somatic clone) PMID:31170139; Cul4<JJ11> (larval stage) PMID:31170139; 1 more
- D75: D75<D75> (somatic clone, third instar larval stage) PMID:16749923
- Dark: Dark<1> PMID:16533943; Dark<2> PMID:16533943; Dark<k11502> PMID:10619023; 1 more
- Dbct: Dbct<Δ> PMID:39838082; Dbct<Δ> (pupal stage) PMID:32680850; Dbct<Δ> (larval stage) PMID:32680850
- DCP2: DCP2<tb> (larval stage) PMID:32591349
- Dg (Dystroglycan): Dg<O86> PMID:25232965; Dg<O55> PMID:25232965; Dg<O86> (somatic clone) PMID:25232965
- Dhc64C: Dhc64C<6-10> PMID:17360970; Dhc64C<6-10> (larval stage) PMID:11715021
- disco: disco<1> (larval stage) PMID:36135799
- dj-1beta (dj-1beta): dj-1β<ex54> PMID:23593018
- dlg1 (discs large 1): dlg1<G5> PMID:2518684; dlg1<G8> PMID:2518684; dlg1<2> (heat sensitive) PMID:8793296; 6 more
- dnc: Pde4<dnc-M14> PMID:9454849; Pde4<dnc-1> PMID:9454849
- dpa: dpa<1> (third instar larval stage) PMID:11290306
- dra: dra<47> PMID:9283598
- drl: drl<2> PMID:11091077
- Dronc (Death regulator Nedd2-like caspase): Dronc<51> (wandering third instar larval stage) PMID:15572131
- drosha: drosha<Q884X> (larval stage) PMID:35405010; drosha<Q938X> (larval stage) PMID:35405010; drosha<W1123X> (larval stage) PMID:35405010
- Drp1: Drp1<KG03815> (larval stage, somatic clone) PMID:35157701
- ds (dachsous): ds<05142> (late third instar larval stage) PMID:25074684
- dsh (dishevelled): dsh<ΔPDZ> (larval stage) PMID:35542970
- E(spl)m7-HLH: M7.S<M7> (somatic clone, third instar larval stage) PMID:16749923
- E(z): E(z)<5> PMID:2341036
- efe: efe<89> PMID:9283598; efe<23> PMID:9283598; efe<79> PMID:9283598
- Egfr: Egfr<f24> (embryonic stage) PMID:1425358
- eggroll: eggroll<1> PMID:9382801
- eIF3e: eIF3e<A69> (somatic clone, third instar larval stage) PMID:16749923
- Elp6: Elp6<05137> (third instar larval stage) PMID:22645656
- ems: ems<3> (larval stage, somatic clone) PMID:17314131
- endos: endos<1> (larval stage) PMID:21852956
- ens (ensconsin): ens<HP36480> PMID:24687279
- erm: erm<unspecified> (larval stage) PMID:33241994
- fbl: fbl<2> (larval stage) PMID:11238410; fbl<1> PMID:18407920
- flfl: flfl<N42> (larval stage) PMID:38386552
- ft: ft<k07918> PMID:8224829
- gammaTub23C: γTub23C<PI> PMID:7828594
- gbb: gbb<1> PMID:9636086
- GLaz: GLaz<Δ2> (larval stage) PMID:33893307
- grim: grim<hs.PC> PMID:19056894
- Grip91: Grip91<1> PMID:11124805
- gwl: gwl<scant> PMID:8913753
- Gyc88E: Gyc88E<V474M> PMID:39185012
- ham: ham<2> (larval stage) PMID:33241994; ham<SK1> (larval stage, somatic clone) PMID:33241994
- Haspin (haspin): Haspin<128> (larval stage) PMID:32750047
- hd: hd<γ2> PMID:15854909; hd<Ff> PMID:15854909
- heph: heph<2> (third instar larval stage) PMID:31085682
- hexe: hexe<77> PMID:9283598
- hid: hid<hs.PG> PMID:19056894
- hop (hopscotch): hop<T42> PMID:9032284
- hsk: hsk<1> PMID:8913753
- Hsp83: Hsp83<9J1> (larval stage) PMID:10716925; Hsp83<P582> (larval stage) PMID:10716925
- ida: ida<PL17> (third instar larval stage) PMID:16749923
- IleRS: IleRS<B44> (somatic clone, third instar larval stage) PMID:16749923; IleRS<C19> (somatic clone, third instar larval stage) PMID:16749923; IleRS<C62> (somatic clone, third instar larval stage) PMID:16749923
- InR: InR<327> (embryonic stage) PMID:7628438; InR<31> (embryonic stage) PMID:7628438; InR<242> (embryonic stage) PMID:7628438; 2 more
- Invadolysin: Invadolysin<1> PMID:15557119; Invadolysin<4Y7> PMID:15557119
- Iswi: Iswi<2> (third instar larval stage) PMID:33980485
- J16: J16<J16> (somatic clone, third instar larval stage) PMID:16749923
- Klp61F (Kinesin-like protein at 61F): Klp61F<B14> (somatic clone, third instar larval stage) PMID:16749923; Klp61F<A67> (somatic clone, third instar larval stage) PMID:16749923; Klp61F<H10> (somatic clone, third instar larval stage) PMID:16749923; 9 more
- l(1)19Ed: D76<D76> (somatic clone, third instar larval stage) PMID:16749923
- l(1)air1: l(1)air1<1> PMID:1907895
- l(1)air10: l(1)air10<1> PMID:1907895
- l(1)air11: l(1)air11<1> PMID:1907895
- l(1)air12: l(1)air12<1> PMID:1907895
- l(1)air13: l(1)air13<1> PMID:1907895
- l(1)air14: l(1)air14<1> PMID:1907895
- l(1)air15: l(1)air15<1> PMID:1907895
- l(1)air16: l(1)air16<c> PMID:1907895; l(1)air16<b> PMID:1907895
- l(1)air2 (lethal aberrant immune response 2): l(1)air2<1> PMID:1907895
- l(1)air3: l(1)air3<1> PMID:1907895
- l(1)air4: l(1)air4<1> PMID:1907895
- l(1)air5: l(1)air5<1> PMID:1907895
- l(1)air6: l(1)air6<1> PMID:1907895
- l(1)air9: l(1)air9<1> PMID:1907895
- l(1)dd3: l(1)dd3<1>
- l(1)devl: l(1)devl<1> PMID:1551575
- l(2)gd1: l(2)gd1<1>
- l(2)gl: l(2)gl<1> (posterior & neuroblast, supernumerary) PMID:16564014; l(2)gl<334> (third instar larval stage) PMID:14657233; l(2)gl<js1> PMID:38996053; 7 more
- l(2)k04301a: l(2)k04301a<k04301a> PMID:8224829
- l(2)k06524: l(2)k06524<k06524> PMID:8224829
- l(2)k08225: l(2)k08225<k08225> PMID:8224829
- l(2)k08634: l(2)k08634<k08634> PMID:8224829
- l(2)k11512: l(2)k11512<k11512> PMID:8224829
- l(3)A11: l(3)A11<A58> (somatic clone, third instar larval stage) PMID:16749923; l(3)A11<A11> (somatic clone, third instar larval stage) PMID:16749923; l(3)A11<E80> (somatic clone, third instar larval stage) PMID:16749923; 2 more
- l(3)A38: l(3)A38<B10> (somatic clone, third instar larval stage) PMID:16749923; l(3)A38<A38> (somatic clone, third instar larval stage) PMID:16749923; l(3)A38<B18> (somatic clone, third instar larval stage) PMID:16749923
- l(3)A41: l(3)A41<A41> (somatic clone, third instar larval stage) PMID:16749923; l(3)A41<E50> (somatic clone, third instar larval stage) PMID:16749923
- l(3)A42: l(3)A42<A42> (somatic clone, third instar larval stage) PMID:16749923
- l(3)A57: l(3)A57<A57> (somatic clone, third instar larval stage) PMID:16749923
- l(3)B27: l(3)B27<H87> (somatic clone, third instar larval stage) PMID:16749923; l(3)B27<B27> (somatic clone, third instar larval stage) PMID:16749923
- l(3)B29: l(3)B29<H26> (somatic clone, third instar larval stage) PMID:16749923; l(3)B29<B29> (somatic clone, third instar larval stage) PMID:16749923
- l(3)B55: l(3)B55<B55> (somatic clone, third instar larval stage) PMID:16749923
- l(3)B57: l(3)B57<B57> (somatic clone, third instar larval stage) PMID:16749923
- l(3)C10: l(3)C10<C10> (somatic clone, third instar larval stage) PMID:16749923
- l(3)C26: l(3)C26<C26> (somatic clone, third instar larval stage) PMID:16749923; l(3)C26<C36> (somatic clone, third instar larval stage) PMID:16749923
- l(3)C79: l(3)C79<C79> (somatic clone, third instar larval stage) PMID:16749923
- l(3)CL62: l(3)CL62<CL62> (somatic clone, third instar larval stage) PMID:16749923
- l(3)CMV45: l(3)CMV45<CMV45> (somatic clone, third instar larval stage) PMID:16749923
- l(3)D24: l(3)D24<D24> (somatic clone, third instar larval stage) PMID:16749923
- l(3)D67: l(3)D67<D67> (somatic clone, third instar larval stage) PMID:16749923; l(3)D67<OL77> (somatic clone, third instar larval stage) PMID:16749923
- l(3)D7: l(3)D7<CL89> (somatic clone, third instar larval stage) PMID:16749923; l(3)D7<D7> (somatic clone, third instar larval stage) PMID:16749923
- l(3)E47: l(3)E47<GL26> (somatic clone, third instar larval stage) PMID:16749923; l(3)E47<E47> (somatic clone, third instar larval stage) PMID:16749923
- l(3)F58: l(3)F58<F58> (somatic clone, third instar larval stage) PMID:16749923
- l(3)F582: l(3)F582<G82> (somatic clone, third instar larval stage) PMID:16749923; l(3)F582<F582> (somatic clone, third instar larval stage) PMID:16749923
- l(3)G34: l(3)G34<G34> (somatic clone, third instar larval stage) PMID:16749923
- l(3)gl: l(3)gl<1>
- l(3)GL29: l(3)GL29<GL29> (somatic clone, third instar larval stage) PMID:16749923
- l(3)GL45: l(3)GL45<GL45> (somatic clone, third instar larval stage) PMID:16749923
- l(3)H67: l(3)H67<H67> (somatic clone, third instar larval stage) PMID:16749923; l(3)H67<J2> (somatic clone, third instar larval stage) PMID:16749923
- l(3)LVC73: l(3)LVC73<LVC73> (third instar larval stage) PMID:16749923
- l(3)mbt: l(3)mbt<P3> PMID:2518684; l(3)mbt<E2> PMID:2518684; l(3)mbt<ts1> (heat sensitive) PMID:8507589; 3 more
- l(3)ML72: l(3)ML72<ML72> (somatic clone, third instar larval stage) PMID:16749923
- l(3)OL24: l(3)OL24<OL24> (somatic clone, third instar larval stage) PMID:16749923
- l(3)OL61: l(3)OL61<OL61> (somatic clone, third instar larval stage) PMID:16749923
- l(3)PL13: l(3)PL13<PL13> (third instar larval stage) PMID:16749923
- Lint-O: Lint-O<KO> (larval stage) PMID:35993198
- Lkb1 (Lkb1 kinase): Lkb1<X5> PMID:16273080; Lkb1<4A4-2> PMID:16273080
- lmgA: lmgA<EY11317> (third instar larval stage) PMID:22417125; lmgA<03424> (third instar larval stage) PMID:22417125
- LpR1: LpR1<Df> (larval stage) PMID:33893307
- Mad1: Mad1<1> (third instar larval stage) PMID:28351851
- mahj: mahj<1> (larval stage) PMID:31170139
- mali: mali<MN> PMID:9283598
- Mcm10: Mcm10<Scim19> PMID:20498296
- Mcm6: Mcm6<2> PMID:11854416; Mcm6<5> PMID:11854416; Mcm6<4> PMID:11854416; 2 more
- mei-41 (meiotic 41): mei-41<29D> (third instar larval stage) PMID:30612150; mei-41<29D> (third instar larval stage) PMID:28040742; mei-41<29D> (male, third instar larval stage) PMID:25340516
- mei-9: mei-9<A1> (third instar larval stage) PMID:28040742
- mer-on-3: mer-on-3<14> PMID:9283598
- mgr: mgr<DD1> PMID:8913753
- mir-285: mir-285<KO.w-> (larval stage) PMID:28265104
- mir-8: mir-8<Δ2> (third instar larval stage) PMID:24139822
- mldr: mldr<C> (larval stage) PMID:27131785; mldr<B> (larval stage) PMID:27131785
- Mms19: Mms19<EY00797> (third instar larval stage) PMID:29361561
- mnb: mnb<4> PMID:7857639; mnb<2> PMID:7857639; mnb<EY14320> (third instar larval stage) PMID:27510975; 7 more
- mnd: mnd<5> PMID:10727855; mnd<33> PMID:10727855; mnd<4> PMID:10727855; 26 more
- mts: mts<299> PMID:19502489
- mud: mud<2> (third instar larval stage) PMID:20696378
- myo: myo<Δ1> PMID:38913612
- N (Notch): N<l1N-ts1> PMID:10774724; N<55e11> (embryonic stage) PMID:9178258
- nbs: nbs<1> (third instar larval stage) PMID:28040742
- neb: neb<k06334> PMID:9152020
- NimB4: NimB4<sk2> (larval stage) PMID:34370384
- nkd: nkd<2> (embryonic stage) PMID:2570722
- noose: noose<4> PMID:8913753; noose<1> PMID:8913753; noose<3> PMID:8913753; 1 more
- Nrx-IV: Nrx-IV<D56> (somatic clone, third instar larval stage) PMID:16749923
- numb: numb<15> (somatic clone)
- Nup154: Nup154<01501> PMID:10511559; Nup154<k08204> PMID:10511559; Nup154<2> PMID:10511559
- Oda (Ornithine decarboxylase antizyme): Oda<lex47> PMID:12072471
- oho51: oho51<k21105> PMID:8224829
- oho55DE: oho55DE<k03007> PMID:8224829
- Orc1: Orc1<KO> PMID:18711130
- Orc2: Orc2<unspecified> (third instar larval stage) PMID:11290306; Orc2<1> (third instar larval stage) PMID:11290306
- Orc5 (Origin recognition complex subunit 5): Orc5<unspecified> (third instar larval stage) PMID:11290306
- Orc6: Orc6<35> (third instar larval stage) PMID:26139588; Orc6<35> (larval stage) PMID:33037049
- Orc6::Hsap\ORC6: Orc6::Hsap\ORC6<DH.Orc6.UAS.GFP> (larval stage) PMID:33037049; Orc6::Hsap\ORC6<HDK23E.Orc6.UAS.GFP> (larval stage) PMID:33037049
- path: path<dg50> (larval stage, nutrition conditional) PMID:32741363
- pbl: pbl<C33> (somatic clone, third instar larval stage) PMID:16749923
- Pc: Pc<3> (embryonic stage) PMID:28305298
- PCNA: PCNA<02448> (third instar larval stage) PMID:11290306
- pds5 (precocious dissociation of sisters 5): pds5<e6> PMID:16207752; pds5<e3> PMID:16207752
- Pen: oho31<k14401b> PMID:7790349; oho31<k14401b> PMID:8224829
- Pex7: Pex7<MI14471> (third instar larval stage) PMID:30389805
- Pi4KIIIalpha: Pi4KIIIα<C> (larval stage, somatic clone) PMID:29482721
- pic: pic<W197> (larval stage, somatic clone) PMID:31170139; pic<HK-2-3> (larval stage, somatic clone) PMID:31170139; pic<HK-2-3> (larval stage) PMID:31170139; 1 more
- pins: pins<P62> PMID:16357871
- PL26: PL26<PL26> (third instar larval stage) PMID:16749923
- PolE2: PolE2<LL07627> (third instar larval stage) PMID:24224125
- polo: polo<DD1> PMID:8913753; polo<DD4> PMID:8913753; polo<1> PMID:1660828; 10 more
- Pp4-19C: Pp4-19C<unspecified> (third instar larval stage) PMID:28040742
- Ppat-Dpck: Ppat-Dpck<43> PMID:18407920
- Ppn: Ppn<MI03189> PMID:38996053
- prod: prod<k08810> PMID:8224829; prod<k08810> PMID:9009204
- pros: pros<V24> PMID:21552484; pros<17> (third instar larval stage) PMID:28350987; pros<17> (somatic clone) PMID:16774999; 1 more
- Psf2: Psf2<SH0805> (third instar larval stage) PMID:22993141
- Rab2: Rab2<Δ1> (third instar larval stage) PMID:29940804
- rad50: rad50<Δ5.1> (third instar larval stage) PMID:30612150
- Raf: Raf<11> (maternal effect) PMID:2516795; Raf<C2Z2> (maternal effect) PMID:2516795; Raf<7> (maternal effect) PMID:2516795
- RecQ4: RecQ4<19> PMID:18755177
- rept (reptin): rept<E55> (somatic clone, third instar larval stage) PMID:16749923; rept<E25> (somatic clone, third instar larval stage) PMID:16749923
- Rev1: Rev1<Δ> (chemical conditional) PMID:39074150
- RfC4 (Replication factor C subunit 4): RfC4<A18> PMID:11438670
- robl: robl<Z> (larval stage) PMID:10402468
- rod: rod<unspecified> (third instar larval stage, drug conditional) PMID:25616898; rod<Z3> (third instar larval stage) PMID:25616898
- Rpn10: Rpn10<Pw+> PMID:12584246
- RpS21: RpS21<k16814> PMID:8224829
- SAK: SAK<Aa74> (third instar larval stage) PMID:29500190; SAK<c06612> (third instar larval stage) PMID:29500190; SAK<Ubi.P.GFP> PMID:24297749
- Sap-r: Sap-r<2.2> (larval stage) PMID:28389479
- Sas-6: Sas-6<Ubi.P.GFP> PMID:24297749
- scrib: scrib<1> (somatic clone, third instar larval stage) PMID:28619817; scrib<1> PMID:10884224; scrib<63S15> PMID:15454540
- scu: scu<4058> (larval stage) PMID:27131785; scu<A> (larval stage) PMID:27131785; scu<D> (larval stage) PMID:27131785
- Set8: Set8<20> (third instar larval stage) PMID:17227890
- sgg: sgg<M11> (embryonic stage, germline clone, maternal effect) PMID:2570722; sgg<10> (embryonic stage, germline clone, maternal effect) PMID:2570722; sgg<MA27> (embryonic stage, germline clone, maternal effect) PMID:2570722
- Sgsf: Sgsf<KO> (larval stage) PMID:35196492
- sip2: sip2<7> (larval stage) PMID:30726162
- Skp2 (S-phase kinase-associated protein 2): Skp2<ex9> (third instar larval stage) PMID:21827746
- Sld5: Sld5<c01719> (wandering third instar larval stage) PMID:20709026; Sld5<A462> (wandering third instar larval stage) PMID:20709026
- SMC2: SMC2<jsl2> PMID:16272408
- SmD3: SmD3<k13107> PMID:8224829; SmD3<k09037> PMID:8224829; SmD3<k15401> PMID:8224829
- smid: smid<GL72> (somatic clone, third instar larval stage) PMID:16749923; smid<A55> (somatic clone, third instar larval stage) PMID:16749923; smid<C161> PMID:9767094
- Smox: Smox<F4> PMID:38913612; Smox<MB388> (late third instar larval stage) PMID:23293296; Smox<F4> (late third instar larval stage) PMID:23293296
- SNF4Agamma (SNF4/AMP-activated protein kinase gamma subunit): SNF4Aγ<loe> (third instar larval stage) PMID:22266106
- snRNA:U6atac: snRNA:U6atac<k01105> (larval stage) PMID:38386552
- Spc25: Spc25<c00064> PMID:17333235
- spi: spi<1> PMID:9693145
- spn-A (spindle A): spn-A<1> (third instar larval stage) PMID:30612150
- Sps1: Sps1<k11320> PMID:10444382; Sps1<k11320> PMID:9491069
- sqh: sqh<AX3> (larval stage, somatic clone) PMID:29482721
- srn: srn<88> PMID:9283598
- Sse: Sse<C93> (somatic clone, third instar larval stage) PMID:16749923
- stg: stg<knot> PMID:8913753
- sti: sti<Z3-5829> PMID:18245345; sti<IV61> (third instar larval stage) PMID:16749923; sti<CMV111> (third instar larval stage) PMID:16749923
- stmA: stmA<7> (embryonic stage) PMID:8150294; stmA<12> (embryonic stage) PMID:8150294
- su(f): su(f)<8> (heat sensitive) PMID:10354470; su(f)<19> PMID:10354470; su(f)<12> PMID:10354470
- Taf4 (TBP-associated factor 4): Taf4<GL22> (somatic clone, third instar larval stage) PMID:16749923; Taf4<C22> (somatic clone, third instar larval stage) PMID:16749923; Taf4<A59> (somatic clone, third instar larval stage) PMID:16749923; 1 more
- Taf6: Taf6<B11> (somatic clone, third instar larval stage) PMID:16749923; Taf6<O29> (somatic clone, third instar larval stage) PMID:16749923
- Taf9: D40<D40> (somatic clone, third instar larval stage) PMID:16749923
- Tap42: Tap42<Δ305b> PMID:15802506
- tefu: tefu<atm-3> (male, third instar larval stage) PMID:25340516; tefu<atm-6> (third instar larval stage) PMID:28040742; tefu<1> (larval stage) PMID:11398972
- Tet: Tet<null> (larval stage) PMID:26816380
- teu: teu<98> PMID:9283598
- tn: tn<ΔA> (third instar larval stage) PMID:32223900
- tok: tok<5> PMID:8536976; tok<2> PMID:8536976; tok<6> PMID:8536976; 3 more
- Top2 (Topoisomerase 2): Top2<suo1> (third instar larval stage) PMID:25340516; Top2<17-2> (third instar larval stage, heat sensitive) PMID:22923380
- tor: tor<4> (embryonic stage) PMID:28306063
- toy: toy<hdl> PMID:19901536
- trol: trol<8> (third instar larval stage) PMID:28760813; trol<sd> (third instar larval stage) PMID:28760813; trol<G0271> (third instar larval stage) PMID:28760813; 6 more
- Tsen54: Tsen54<e02731> (third instar larval stage) PMID:35132432; Tsen54<MI03405> (third instar larval stage) PMID:35132432
- tws: tws<v158>; tws<430> (third instar larval stage) PMID:28040742
- vib: vib<133> (larval stage, somatic clone) PMID:29482721; vib<1105> (larval stage, somatic clone) PMID:29482721; vib<EP513> PMID:16431372; 3 more
- vn (vein): vn<ddd-3> PMID:6436086
- Vps13D: Vps13D<MI11101> (larval stage) PMID:29604224
- Vps35: Vps35<E42> (larval stage) PMID:30176986
- wake: wake<Δ> PMID:25088559
- woc: woc<rgl> PMID:10993670
- wor: wor<1> PMID:15366015
- Yeti: Yeti<LP1> (larval stage) PMID:24652835
- zip: zip<2> (embryonic stage) PMID:3402433; zip<1> (embryonic stage) PMID:3402433

Further genes annotated to more specific terms (90):
26D19, 29B70, Abd-B, amz, Aos1, aph-1, Atg1, ben, bif, btd, cas, ChAT, chic, CSN5, da, dally, dap, daw, Delta, diva, dock, dpn, dpp, Dr, Dscam1,
E2f1, eddy, egh, emc, Eph, Ephrin, ex, ey, eya, fzy, gish, hbn, hh, hrn, hth, kali, Kdm5, Klc, klu, kuz, l(3)hem, lab, Lar, limbo, Lis-1,
Mad, mbm, mbmC, mbr, Mcm3, msn, not, O-fut1, Optix, pasha, Pcl, Prosap, Ptp10D, Ptp69D, RanGAP, Reph, repo, rho, RPA2, RPA3, Rx, Sce, shg, Shmt, shot,
sli, so, sol, spt4, Spt5, stan, Su(H), Su(var)205, TBC1D23, tll, Treh, ttk, vvl, wg, wkp

Phenotype: larval brain
Supraesophageal ganglion of the late embryo or larva, consisting of the protocerebrum, deutocerebrum and tritocerebrum (Urbach and Technau, 2003; Li et al., 2014; Crews, 2019).
Identifier: FBbt:00001920
Synonyms: embryonic/larval brain; embryonic/larval SPG; embryonic/larval supraesophageal complex; embryonic/larval supraesophageal ganglion; larval cerebral ganglion; larval SPG
Parent terms: is a supraesophageal ganglion; is a brain; is a anterior ectoderm derivative; part of larval head; part of larval central nervous system
Child terms with annotated genes: embryonic/larval supraesophageal connective (1); larval antennal lobe local neuron (1); larval central brain (38); larval Kenyon cell (3); larval supraesophageal zone (120)
